Organism: Homo sapiens
Source: Harmonizome dataset GeneRIF Biological Term Annotations
Set type: biological term
Association: gene-biological term associations from literature-supported statements describing functions of genes
Measurement: association by literature curation

Genes (66):
- HAMP (hepcidin antimicrobial peptide)
- NFKB1 (nuclear factor kappa B subunit 1)
- SCG2 (secretogranin II)
- SCP2 (sterol carrier protein 2)
- LACRT (lacritin)
- PSMD1 (proteasome 26S subunit, non-ATPase 1)
- IL1B (interleukin 1 beta)
- SPP1 (secreted phosphoprotein 1)
- SLC15A1 (solute carrier family 15 member 1)
- TP53 (tumor protein p53)
- LALBA (lactalbumin alpha)
- SCT (secretin)
- HMGB1 (high mobility group box 1)
- CYP1A2 (cytochrome P450 family 1 subfamily A member 2)
- CXCL9 (C-X-C motif chemokine ligand 9)
- ATP5F1A (ATP synthase F1 subunit alpha)
- AQP3 (aquaporin 3 (Gill blood group))
- PML (PML nuclear body scaffold)
- CXCL10 (C-X-C motif chemokine ligand 10)
- ABCG1 (ATP binding cassette subfamily G member 1)
- PNLIPRP2 (pancreatic lipase related protein 2 (gene/pseudogene))
- ADORA2A (adenosine A2a receptor)
- ATP2B1 (ATPase plasma membrane Ca2+ transporting 1)
- SNCA (synuclein alpha)
- HTT (huntingtin)
- PCSK9 (proprotein convertase subtilisin/kexin type 9)
- BAD (BCL2 associated agonist of cell death)
- EPO (erythropoietin)
- ALB (albumin)
- PDX1 (pancreatic and duodenal homeobox 1)
- TTR (transthyretin)
- TGFB2 (transforming growth factor beta 2)
- SERPINF1 (serpin family F member 1)
- GH1 (growth hormone 1)
- PTK2 (protein tyrosine kinase 2)
- EDN1 (endothelin 1)
- CXCL12 (C-X-C motif chemokine ligand 12)
- IL6ST (interleukin 6 cytokine family signal transducer)
- SPARC (secreted protein acidic and cysteine rich)
- OPTN (optineurin)
- TNF (tumor necrosis factor)
- SLC23A2 (solute carrier family 23 member 2)
- KCNMA1 (potassium calcium-activated channel subfamily M alpha 1)
- FASLG (Fas ligand)
- VEGFA (vascular endothelial growth factor A)
- SLC22A2 (solute carrier family 22 member 2)
- SLC7A11 (solute carrier family 7 member 11)
- LCN2 (lipocalin 2)
- CXCL11 (C-X-C motif chemokine ligand 11)
- ADM (adrenomedullin)
- LDLR (low density lipoprotein receptor)
- MYOC (myocilin)
- ENTPD1 (ectonucleoside triphosphate diphosphohydrolase 1)
- CFTR (CF transmembrane conductance regulator)
- SLC46A1 (solute carrier family 46 member 1)
- SLC1A2 (solute carrier family 1 member 2)
- BIRC5 (baculoviral IAP repeat containing 5)
- APP (amyloid beta precursor protein)
- SMAD7 (SMAD family member 7)
- IL6 (interleukin 6)
- FGF2 (fibroblast growth factor 2)
- SLC23A1 (solute carrier family 23 member 1)
- BEST2 (bestrophin 2)
- PF4 (platelet factor 4)
- IL1A (interleukin 1 alpha)
- MUC16 (mucin 16, cell surface associated)

Gene set: aqueous
